DGIdb Drug Targets 2026
Organism: Homo sapiens
Source: Harmonizome
Sets of proteins targeted by drugs by data aggregation

## COMPOUND 26 [PMID: 31710475]
Genes: MAP3K5

## IPRAGLIFLOZIN L-PROLINE
Genes: SLC5A2

## DEXTROAMPHETAMINE SACCHARATE
Genes: SLC18A2, SLC6A3, SLC6A2

## COMPOUND T.14
Genes: KDR

## EUPAROTIN ACETATE
Genes: GMNN, NFE2L2

## RTA 744
Genes: TOP2B, TOP2A

## RECOMBINANT FACTOR VIIA
Genes: F8

## MINI-TYRRS
Genes: CXCR1

## THERAPEUTIC INTERLEUKIN-9
Genes: IL9R, CCN2, MYC

## BACILLUS ANTHRACIS PROTECTIVE ANTIGEN, ADSORBED
Genes: PRDX1

## N-SULFOGLUCOSAMINE SULFOHYDROLASE RECOMBINANT
Genes: SGSH

## COMPOUND 10B [PMID: 26222319]
Genes: PARP2, PARP1

## N',2-DIPHENYLQUINOLINE-4-CARBOHYDRAZIDE 8M
Genes: TACR3

## AZD-8330
Genes: MAP2K1

## TG8-260
Genes: PTGER2

## PHENYLPYRUVATE
Genes: NFE2L2

## TB-403
Genes: PGF

## BEVANTOLOL HYDROCHLORIDE
Genes: SLC18A2

## DOLICHOL PHOSPHATE
Genes: MVK

## 852A
Genes: TLR7

## 3-BROMO-7NI
Genes: NOS1

## BMS-817378
Genes: MET, KDR

## PARECOXIB SODIUM
Genes: PTGS2

## UROTENSIN II-RELATED PEPTIDE
Genes: UTS2R

## [125I]PP (HUMAN)
Genes: NPY4R

## PEPTIDE LIGAND 2 [PMID: 19055415]
Genes: ITGA3

## E913
Genes: CCR5

## ENOXAPARIN
Genes: ITGA2B

## SIVELESTAT SODIUM
Genes: TFF2, ELANE

## VX-148
Genes: IMPDH1

